# carbohydrate derivative transporter activity

Organism: Homo sapiens
Source: Harmonizome dataset GO Molecular Function Annotations 2015
Set type: molecular function

Enables the directed movement of carbohydrate derivative into, out of or within a cell, or between cells. (Gene Ontology, GO_1901505)

Genes (28):
ABCG1 GLTP PLEKHA8 SLC17A5 SLC25A17 SLC25A24 SLC25A26 SLC25A42 SLC25A6 SLC28A1 SLC28A2 SLC28A3 SLC29A1 SLC29A2 SLC29A3 SLC29A4 SLC35A1 SLC35A2 SLC35A3 SLC35A5 SLC35B1 SLC35B2 SLC35B4 SLC35D1 SLC35D2
SLC37A4 SLC50A1 VLDLR

Link: http://amigo.geneontology.org/amigo/term/GO:1901505
